# stomach cancer

Organism: Xenopus laevis
Source: Alliance of Genome Resources disease annotations
Evidence codes: IEA electronic annotation

A gastrointestinal system cancer that is located in the stomach.

Associated genes (285):
- gpx3.S: implicated via orthology, IEA based on GPX3 (Hsa)
- adar.S: marker via orthology, IEA based on ADAR (Hsa)
- ccn3.S (cellular communication network factor 3 S homeolog): marker via orthology, IEA based on CCN3 (Hsa)
- pcna.S: marker via orthology, IEA based on PCNA (Hsa)
- erbb2.S: implicated via orthology, IEA based on ERBB2 (Hsa)
- pcna.L: marker via orthology, IEA based on PCNA (Hsa)
- gse1.S: marker via orthology, IEA based on GSE1 (Hsa) | implicated via orthology, IEA based on GSE1 (Hsa)
- zfp91.S: implicated via orthology, IEA based on ZFP91 (Hsa)
- stim1.S: marker via orthology, IEA based on STIM1 (Hsa)
- col6a3.L: marker via orthology, IEA based on COL6A3 (Hsa)
- cbx7.S: marker via orthology, IEA based on CBX7 (Hsa)
- cux1.S: marker via orthology, IEA based on CUX1 (Hsa)
- bax.S: marker via orthology, IEA based on BAX (Hsa)
- ace.L: implicated via orthology, IEA based on ACE (Hsa)
- bgn.L: marker via orthology, IEA based on BGN (Hsa)
- trpc1.L: marker via orthology, IEA based on TRPC1 (Hsa)
- fbxo11.S: marker via orthology, IEA based on FBXO11 (Hsa)
- tlr2.S: implicated via orthology, IEA based on TLR2 (Hsa)
- ccnd2.L: marker via orthology, IEA based on CCND2 (Hsa)
- fgfr4.S: implicated via orthology, IEA based on FGFR4 (Hsa)
- ada.2.S: marker via orthology, IEA based on ADA (Hsa)
- ptch1.S: marker via orthology, IEA based on PTCH1 (Hsa) | implicated via orthology, IEA based on PTCH1 (Hsa)
- pik3ca.S: marker via orthology, IEA based on PIK3CA (Hsa) | implicated via orthology, IEA based on PIK3CA (Hsa)
- ezh2.L: marker via orthology, IEA based on EZH2 (Hsa) | implicated via orthology, IEA based on EZH2 (Hsa)
- idh2.L: marker via orthology, IEA based on IDH2 (Hsa)
- gldc.S: marker via orthology, IEA based on GLDC (Hsa)
- casp10.S: implicated via orthology, IEA based on CASP10 (Hsa)
- adm.L: marker via orthology, IEA based on ADM (Hsa)
- rictor.L: marker via orthology, IEA based on RICTOR (Hsa)
- enah.L: implicated via orthology, IEA based on ENAH (Hsa)
- ncoa2.S: marker via orthology, IEA based on NCOA2 (Hsa)
- stat3.L: marker via orthology, IEA based on STAT3 (Hsa)
- map3k8.S (mitogen-activated protein kinase kinase kinase 8 S homeolog): implicated via orthology, IEA based on MAP3K8 (Hsa)
- pdcd1.L: marker via orthology, IEA based on PDCD1 (Hsa)
- mmp9.S: marker via orthology, IEA based on MMP9 (Hsa)
- nbea.L: marker via orthology, IEA based on NBEA (Hsa)
- cyp1a1.S: implicated via orthology, IEA based on CYP1A1 (Hsa)
- ncoa2.L: marker via orthology, IEA based on NCOA2 (Hsa)
- kmt2c.L: implicated via orthology, IEA based on KMT2C (Hsa)
- ccl5.S: marker via orthology, IEA based on CCL5 (Hsa)
- kcna5.L: marker via orthology, IEA based on KCNA5 (Hsa)
- mthfr.S (methylenetetrahydrofolate reductase (NAD(P)H) S homeolog): implicated via orthology, IEA based on MTHFR (Hsa)
- dicer1.L: marker via orthology, IEA based on DICER1 (Hsa)
- kcna5.S: marker via orthology, IEA based on KCNA5 (Hsa)
- gstm1.S: implicated via orthology, IEA based on GSTM1 (Hsa)
- pofut4.S: implicated via orthology, IEA based on POFUT4 (Hsa) | marker via orthology, IEA based on POFUT4 (Hsa)
- calr.L: marker via orthology, IEA based on CALR (Hsa)
- rnf43.L: marker via orthology, IEA based on RNF43 (Hsa)
- atp4b.L: implicated via orthology, IEA based on ATP4B (Hsa)
- xpo1.S: marker via orthology, IEA based on XPO1 (Hsa)
- irf1.L: implicated via orthology, IEA based on IRF1 (Hsa)
- bambi.S: marker via orthology, IEA based on BAMBI (Hsa)
- runx3.S: marker via orthology, IEA based on RUNX3 (Hsa)
- rgn.L: marker via orthology, IEA based on RGN (Hsa)
- htra2.S: marker via orthology, IEA based on HTRA2 (Hsa)
- abl1.S: marker via orthology, IEA based on ABL1 (Hsa)
- nuf2.L: marker via orthology, IEA based on NUF2 (Hsa)
- tp53.S: implicated via orthology, IEA based on TP53 (Hsa)
- cda.S: marker via orthology, IEA based on CDA (Hsa)
- map4k4.S: marker via orthology, IEA based on MAP4K4 (Hsa)
- stim1.L: marker via orthology, IEA based on STIM1 (Hsa)
- lrp1b.S: implicated via orthology, IEA based on LRP1B (Hsa)
- ndc80.L: marker via orthology, IEA based on NDC80 (Hsa)
- rnf43.S: marker via orthology, IEA based on RNF43 (Hsa)
- eef2.S: marker via orthology, IEA based on EEF2 (Hsa) | implicated via orthology, IEA based on EEF2 (Hsa)
- lrrn1.L: marker via orthology, IEA based on LRRN1 (Hsa)
- foxm1.S: marker via orthology, IEA based on FOXM1 (Hsa)
- cxcr4.S: marker via orthology, IEA based on CXCR4 (Hsa)
- atm.L: marker via orthology, IEA based on ATM (Hsa)
- cdh1.S: implicated via orthology, IEA based on CDH1 (Hsa)
- gda.L: marker via orthology, IEA based on GDA (Hsa)
- ubr5.L: marker via orthology, IEA based on UBR5 (Hsa)
- atp4a.S: marker via orthology, IEA based on ATP4A (Hsa)
- tert.L: marker via orthology, IEA based on TERT (Hsa)
- mmp9.2.L (matrix metallopeptidase 9 gene 2 L homeolog): marker via orthology, IEA based on MMP9 (Hsa)
- ddr2l.S: implicated via orthology, IEA based on DDR2 (Hsa)
- sgce.L: marker via orthology, IEA based on SGCE (Hsa)
- cxcr4.L: marker via orthology, IEA based on CXCR4 (Hsa)
- tbx3.S: marker via orthology, IEA based on TBX3 (Hsa)
- daxx.L: marker via orthology, IEA based on DAXX (Hsa)
- gast.L: implicated via orthology, IEA based on GAST (Hsa)
- cdk12.L: marker via orthology, IEA based on CDK12 (Hsa)
- krasl.L: implicated via orthology, IEA based on KRAS (Hsa)
- capn9.L: implicated via orthology, IEA based on CAPN9 (Hsa)
- cda.L: marker via orthology, IEA based on CDA (Hsa)
- barhl2.L: marker via orthology, IEA based on BARHL2 (Hsa)
- bcor.L: implicated via orthology, IEA based on BCOR (Hsa)
- lrrn1.S (leucine rich repeat neuronal 1 S homeolog): marker via orthology, IEA based on LRRN1 (Hsa)
- eef2.2.S: marker via orthology, IEA based on EEF2 (Hsa) | implicated via orthology, IEA based on EEF2 (Hsa)
- spop.L: marker via orthology, IEA based on SPOP (Hsa)
- ndc80.S: marker via orthology, IEA based on NDC80 (Hsa)
- exosc3.L: marker via orthology, IEA based on EXOSC3 (Hsa)
- eef1e1.L: marker via orthology, IEA based on EEF1E1 (Hsa)
- pten.S: marker via orthology, IEA based on PTEN (Hsa)
- ccnd2.S: marker via orthology, IEA based on CCND2 (Hsa)
- src.S: marker via orthology, IEA based on SRC (Hsa)
- map4k4.L: marker via orthology, IEA based on MAP4K4 (Hsa)
- shh.L: marker via orthology, IEA based on SHH (Hsa)
- smo.L: marker via orthology, IEA based on SMO (Hsa)
- apc.L: implicated via orthology, IEA based on APC (Hsa)
- klf6.S: implicated via orthology, IEA based on KLF6 (Hsa)
- efnb2.S: marker via orthology, IEA based on EFNB2 (Hsa)
- cyp1a1.L: implicated via orthology, IEA based on CYP1A1 (Hsa)
- ddr2.S (discoidin domain receptor tyrosine kinase 2 S homeolog): implicated via orthology, IEA based on DDR2 (Hsa)
- adgrb1.L: marker via orthology, IEA based on ADGRB1 (Hsa)
- slc7a5.S: marker via orthology, IEA based on SLC7A5 (Hsa)
- setd2.L (SET domain containing 2 L homeolog): marker via orthology, IEA based on SETD2 (Hsa)
- emx2.S: implicated via orthology, IEA based on EMX2 (Hsa)
- dab2ip.S: marker via orthology, IEA based on DAB2IP (Hsa) | implicated via orthology, IEA based on DAB2IP (Hsa)
- hlf.S: marker via orthology, IEA based on HLF (Hsa)
- mmp9.2.S: marker via orthology, IEA based on MMP9 (Hsa)
- nfkb1.S: marker via orthology, IEA based on NFKB1 (Hsa)
- casp3.L: implicated via orthology, IEA based on CASP3 (Hsa) | marker via orthology, IEA based on CASP3 (Hsa)
- fubp1.L: marker via orthology, IEA based on FUBP1 (Hsa)
- krasl.S: implicated via orthology, IEA based on KRAS (Hsa)
- jak1.S: implicated via orthology, IEA based on JAK1 (Hsa)
- emx2.L: implicated via orthology, IEA based on EMX2 (Hsa)
- apc.S: implicated via orthology, IEA based on APC (Hsa)
- kdm4b.L: implicated via orthology, IEA based on KDM4B (Hsa)
- tnfrsf11a.L: marker via orthology, IEA based on TNFRSF11A (Hsa)
- cdh1.L: implicated via orthology, IEA based on CDH1 (Hsa)
- irf1.S: implicated via orthology, IEA based on IRF1 (Hsa)
- kdr.L: implicated via orthology, IEA based on KDR (Hsa)
- il1b.S: implicated via orthology, IEA based on IL1B (Hsa) | marker via orthology, IEA based on IL1B (Hsa)
- rac1.L (Rac family small GTPase 1 L homeolog): marker via orthology, IEA based on RAC1 (Hsa)
- foxa1.S: marker via orthology, IEA based on FOXA1 (Hsa) | implicated via orthology, IEA based on FOXA1 (Hsa)
- map3k8.L: implicated via orthology, IEA based on MAP3K8 (Hsa)
- bcl2.S: marker via orthology, IEA based on BCL2 (Hsa)
- nbea.S (neurobeachin S homeolog): marker via orthology, IEA based on NBEA (Hsa)
- xrcc1.L: implicated via orthology, IEA based on XRCC1 (Hsa)
- enah.S: implicated via orthology, IEA based on ENAH (Hsa)
- fgfr2.L: marker via orthology, IEA based on FGFR2 (Hsa) | implicated via orthology, IEA based on FGFR2 (Hsa)
- xpo1.L: marker via orthology, IEA based on XPO1 (Hsa)
- sgce.S: marker via orthology, IEA based on SGCE (Hsa)
- htra1.L: marker via orthology, IEA based on HTRA1 (Hsa)
- smo.S: marker via orthology, IEA based on SMO (Hsa)
- mki67.L: marker via orthology, IEA based on MKI67 (Hsa)
- dnmt3a.S: implicated via orthology, IEA based on DNMT3A (Hsa)
- gpx1.L: implicated via orthology, IEA based on GPX1 (Hsa)
- kmt2d.S (lysine methyltransferase 2D S homeolog): marker via orthology, IEA based on KMT2D (Hsa)
- kdm5c.S: marker via orthology, IEA based on KDM5C (Hsa)
- cdk12.S (cyclin-dependent kinase 12 S homeolog): marker via orthology, IEA based on CDK12 (Hsa)
- mutyh.L (mutY DNA glycosylase L homeolog): implicated via orthology, IEA based on MUTYH (Hsa)
- cux1.L: marker via orthology, IEA based on CUX1 (Hsa)
- jak2.S: marker via orthology, IEA based on JAK2 (Hsa) | implicated via orthology, IEA based on JAK2 (Hsa)
- capn9.S: implicated via orthology, IEA based on CAPN9 (Hsa)
- jak1.L: implicated via orthology, IEA based on JAK1 (Hsa)
- atp4a.L: marker via orthology, IEA based on ATP4A (Hsa)
- srsf1.S: marker via orthology, IEA based on SRSF1 (Hsa)
- il6r.L: implicated via orthology, IEA based on IL6R (Hsa)
- tes.L: marker via orthology, IEA based on TES (Hsa)
- ercc5.L: implicated via orthology, IEA based on ERCC5 (Hsa)
- pik3ca.L: marker via orthology, IEA based on PIK3CA (Hsa) | implicated via orthology, IEA based on PIK3CA (Hsa)
- ercc1.L: implicated via orthology, IEA based on ERCC1 (Hsa) | marker via orthology, IEA based on ERCC1 (Hsa)
- klf6.L: implicated via orthology, IEA based on KLF6 (Hsa)
- ubr5.S: marker via orthology, IEA based on UBR5 (Hsa)
- il6.S (interleukin 6 S homeolog): marker via orthology, IEA based on IL6 (Hsa)
- ephb1.L: marker via orthology, IEA based on EPHB1 (Hsa)
- ptch1.L: implicated via orthology, IEA based on PTCH1 (Hsa) | marker via orthology, IEA based on PTCH1 (Hsa)
- brca1.L: implicated via orthology, IEA based on BRCA1 (Hsa) | marker via orthology, IEA based on BRCA1 (Hsa)
- runx1.S: marker via orthology, IEA based on RUNX1 (Hsa)
- acvr1b.S: marker via orthology, IEA based on ACVR1B (Hsa) | implicated via orthology, IEA based on ACVR1B (Hsa)
- efnb2.L: marker via orthology, IEA based on EFNB2 (Hsa)
- kmt2c.S: implicated via orthology, IEA based on KMT2C (Hsa)
- spop.S (speckle type POZ protein S homeolog): marker via orthology, IEA based on SPOP (Hsa)
- fgfr2.S: marker via orthology, IEA based on FGFR2 (Hsa) | implicated via orthology, IEA based on FGFR2 (Hsa)
- il10.S: implicated via orthology, IEA based on IL10 (Hsa)
- sult1a1.S: implicated via orthology, IEA based on SULT1A1 (Hsa)
- efnb1.L (ephrin B1 L homeolog): marker via orthology, IEA based on EFNB1 (Hsa)
- fosl1.S: implicated via orthology, IEA based on FOSL1 (Hsa)
- col6a3.S: marker via orthology, IEA based on COL6A3 (Hsa)
- lztr1.L: marker via orthology, IEA based on LZTR1 (Hsa)
- dicer1.S: marker via orthology, IEA based on DICER1 (Hsa)
- sod2.L: implicated via orthology, IEA based on SOD2 (Hsa)
- ephb1.S: marker via orthology, IEA based on EPHB1 (Hsa)
- tmem260.L: implicated via orthology, IEA based on TMEM260 (Hsa)
- ada.L: marker via orthology, IEA based on ADA (Hsa)
- nfkb1.L: marker via orthology, IEA based on NFKB1 (Hsa)
- casp10.L: implicated via orthology, IEA based on CASP10 (Hsa)
- kmt2d.L: marker via orthology, IEA based on KMT2D (Hsa)
- srsf1.L: marker via orthology, IEA based on SRSF1 (Hsa)
- tp73.L: marker via orthology, IEA based on TP73 (Hsa)
- foxm1p.L: marker via orthology, IEA based on FOXM1 (Hsa)
- src.L: marker via orthology, IEA based on SRC (Hsa)
- fbxo11.L: marker via orthology, IEA based on FBXO11 (Hsa)
- zfp91.L: implicated via orthology, IEA based on ZFP91 (Hsa)
- bambi.L: marker via orthology, IEA based on BAMBI (Hsa)
- dab2ip.L (DAB2 interacting protein L homeolog): implicated via orthology, IEA based on DAB2IP (Hsa) | marker via orthology, IEA based on DAB2IP (Hsa)
- gldc.L: marker via orthology, IEA based on GLDC (Hsa)
- terf1.L (telomeric repeat binding factor (NIMA-interacting) 1 L homeolog): marker via orthology, IEA based on TERF1 (Hsa)
- adm.S: marker via orthology, IEA based on ADM (Hsa)
- bgn.S (biglycan S homeolog): marker via orthology, IEA based on BGN (Hsa)
- gpx3.L: implicated via orthology, IEA based on GPX3 (Hsa)
- nuf2.S: marker via orthology, IEA based on NUF2 (Hsa)
- ppp1r14a.S: marker via orthology, IEA based on PPP1R14A (Hsa)
- pten.L: marker via orthology, IEA based on PTEN (Hsa)
- tet2.L (tet methylcytosine dioxygenase 2 L homeolog): marker via orthology, IEA based on TET2 (Hsa) | implicated via orthology, IEA based on TET2 (Hsa)
- pot1.L: marker via orthology, IEA based on POT1 (Hsa)
- ctnnb1.S: marker via orthology, IEA based on CTNNB1 (Hsa)
- ccl5.L: marker via orthology, IEA based on CCL5 (Hsa)
- gpx1.S: implicated via orthology, IEA based on GPX1 (Hsa)
- dock6.L: marker via orthology, IEA based on DOCK6 (Hsa)
- slc7a5.L: marker via orthology, IEA based on SLC7A5 (Hsa)
- kdm6a.L: implicated via orthology, IEA based on KDM6A (Hsa)
- bax.L: marker via orthology, IEA based on BAX (Hsa)
- kdr.S: implicated via orthology, IEA based on KDR (Hsa)
- shh.S: marker via orthology, IEA based on SHH (Hsa)
- lztr1.S: marker via orthology, IEA based on LZTR1 (Hsa)
- trpc1.S: marker via orthology, IEA based on TRPC1 (Hsa)
- gse1.L (Gse1 coiled-coil protein L homeolog): marker via orthology, IEA based on GSE1 (Hsa) | implicated via orthology, IEA based on GSE1 (Hsa)
- arpc1b.L: marker via orthology, IEA based on ARPC1B (Hsa)
- atp4b.S: implicated via orthology, IEA based on ATP4B (Hsa)
- kdm5c.L: marker via orthology, IEA based on KDM5C (Hsa)
- ezh2.S: implicated via orthology, IEA based on EZH2 (Hsa) | marker via orthology, IEA based on EZH2 (Hsa)
- abl1.L: marker via orthology, IEA based on ABL1 (Hsa)
- akr1b1.L: marker via orthology, IEA based on AKR1B1 (Hsa)
- xrcc1.S: implicated via orthology, IEA based on XRCC1 (Hsa)
- tp73.S: marker via orthology, IEA based on TP73 (Hsa)
- pdcd1.S: marker via orthology, IEA based on PDCD1 (Hsa)
- tes.S: marker via orthology, IEA based on TES (Hsa)
- bcl2.L (B-cell CLL/lymphoma 2 L homeolog): marker via orthology, IEA based on BCL2 (Hsa)
- kif18a.L: marker via orthology, IEA based on KIF18A (Hsa)
- ada.S: marker via orthology, IEA based on ADA (Hsa)
- ppp1r14a.L: marker via orthology, IEA based on PPP1R14A (Hsa)
- ctnnb1.L: marker via orthology, IEA based on CTNNB1 (Hsa)
- hdac2.S: marker via orthology, IEA based on HDAC2 (Hsa) | implicated via orthology, IEA based on HDAC2 (Hsa)
- setd2.S: marker via orthology, IEA based on SETD2 (Hsa)
- barhl2.S: marker via orthology, IEA based on BARHL2 (Hsa)
- erbb2.L: implicated via orthology, IEA based on ERBB2 (Hsa)
- rictor.S: marker via orthology, IEA based on RICTOR (Hsa)
- hdac2.L: marker via orthology, IEA based on HDAC2 (Hsa) | implicated via orthology, IEA based on HDAC2 (Hsa)
- fosl1.L: implicated via orthology, IEA based on FOSL1 (Hsa)
- akr1b1.S: marker via orthology, IEA based on AKR1B1 (Hsa)
- il1b.L: marker via orthology, IEA based on IL1B (Hsa) | implicated via orthology, IEA based on IL1B (Hsa)
- ttr.S: marker via orthology, IEA based on TTR (Hsa)
- tep1.L: implicated via orthology, IEA based on TEP1 (Hsa)
- mcl1.S: marker via orthology, IEA based on MCL1 (Hsa)
- ttr.L: marker via orthology, IEA based on TTR (Hsa)
- htra1.S: marker via orthology, IEA based on HTRA1 (Hsa)
- runx1.L (RUNX family transcription factor 1 L homeolog): marker via orthology, IEA based on RUNX1 (Hsa)
- bcor.S: implicated via orthology, IEA based on BCOR (Hsa)
- pofut4.L: implicated via orthology, IEA based on POFUT4 (Hsa) | marker via orthology, IEA based on POFUT4 (Hsa)
- adgrb1.S: marker via orthology, IEA based on ADGRB1 (Hsa)
- kdm6a.S: implicated via orthology, IEA based on KDM6A (Hsa)
- casp3.2.L: implicated via orthology, IEA based on CASP3 (Hsa) | marker via orthology, IEA based on CASP3 (Hsa)
- ddr2.L: implicated via orthology, IEA based on DDR2 (Hsa)
- mki67.S: marker via orthology, IEA based on MKI67 (Hsa)
- jak2.L: marker via orthology, IEA based on JAK2 (Hsa) | implicated via orthology, IEA based on JAK2 (Hsa)
- il6.L: marker via orthology, IEA based on IL6 (Hsa)
- runx3.L: marker via orthology, IEA based on RUNX3 (Hsa)
- cbx7.L: marker via orthology, IEA based on CBX7 (Hsa)
- il10.L: implicated via orthology, IEA based on IL10 (Hsa)
- mthfr.L: implicated via orthology, IEA based on MTHFR (Hsa)
- calr.S: marker via orthology, IEA based on CALR (Hsa)
- foxa1.L: marker via orthology, IEA based on FOXA1 (Hsa) | implicated via orthology, IEA based on FOXA1 (Hsa)
- gstt1.L: implicated via orthology, IEA based on GSTT1 (Hsa)
- fgfr4.L: implicated via orthology, IEA based on FGFR4 (Hsa)
- tp53.L: implicated via orthology, IEA based on TP53 (Hsa)
- acvr1b.L (activin A receptor type 1B L homeolog): implicated via orthology, IEA based on ACVR1B (Hsa) | marker via orthology, IEA based on ACVR1B (Hsa)
- casp3.2.S: marker via orthology, IEA based on CASP3 (Hsa) | implicated via orthology, IEA based on CASP3 (Hsa)
- mcl1.L: marker via orthology, IEA based on MCL1 (Hsa)
- tnfrsf11a.S: marker via orthology, IEA based on TNFRSF11A (Hsa)
- aspm.L: marker via orthology, IEA based on ASPM (Hsa)
- tbx3.L: marker via orthology, IEA based on TBX3 (Hsa)
- tlr2.L: implicated via orthology, IEA based on TLR2 (Hsa)
- idh2.S: marker via orthology, IEA based on IDH2 (Hsa)
- sod2.S: implicated via orthology, IEA based on SOD2 (Hsa)
- arid1a.L: marker via orthology, IEA based on ARID1A (Hsa) | implicated via orthology, IEA based on ARID1A (Hsa)
- map3k1.S: implicated via orthology, IEA based on MAP3K1 (Hsa)
- casp9.S: marker via orthology, IEA based on CASP9 (Hsa)
- map3k1.L: implicated via orthology, IEA based on MAP3K1 (Hsa)
- fubp1.S: marker via orthology, IEA based on FUBP1 (Hsa)
- lrp1b.L: implicated via orthology, IEA based on LRP1B (Hsa)
- dnmt3a.L: implicated via orthology, IEA based on DNMT3A (Hsa)
- ercc2.L: implicated via orthology, IEA based on ERCC2 (Hsa)
- gast.S: implicated via orthology, IEA based on GAST (Hsa)
- ccn3.L: marker via orthology, IEA based on CCN3 (Hsa)
- cyp2k4.4.L: implicated via orthology, IEA based on CYP2E1 (Hsa)
- tet2.S: marker via orthology, IEA based on TET2 (Hsa) | implicated via orthology, IEA based on TET2 (Hsa)
- parp1.L: marker via orthology, IEA based on PARP1 (Hsa)
- eef2.L: implicated via orthology, IEA based on EEF2 (Hsa) | marker via orthology, IEA based on EEF2 (Hsa)
- hlf.L: marker via orthology, IEA based on HLF (Hsa)
- arid1a.S: marker via orthology, IEA based on ARID1A (Hsa) | implicated via orthology, IEA based on ARID1A (Hsa)
- il6r.S: implicated via orthology, IEA based on IL6R (Hsa)
- arpc1b.S (actin related protein 2/3 complex subunit 1B S homeolog): marker via orthology, IEA based on ARPC1B (Hsa)

Further genes annotated to more specific terms (71):
alb.L alb.S alx4.L alx4.S amigo2.L amigo2.S apoc1.L atp6v1c1.L atp6v1c1.S bcl2l10.L bcl2l10.S cat.2.L cat.2.S cat.3.L cat.3.S cat.L cblb.L cblb.S cd44.L cd44.S cdkn1a.L cdkn1a.S cxcl8a.L cxcl8a.S erbb3.L
erbb3.S erbb4.L erbb4.S gli1.L gli1.S gpx4.L gpx4.S grb7.L grb7.S hnrnpa0.L hnrnpa0.S kdm4a.L kdm4a.S kdm4c.L kdm4c.S kdm5a.L kdm5a.S letmd1.L letmd1.S map2k4.L map2k4.S mapk14.S mdc1.L mmp1.L mmp1.S
mre11.L plce1.L plce1.S pmepa1.L pmepa1.S ptpn13.L ptpra.S ptprz1.L ptprz1.S rnaset2.L rtel1.L slc3a2.L slc3a2.S spint1.L spint1.S stat1.L stat1.S stat5b.L stat5b.S stat6.L stat6.S

Identifier: DOID:10534
Synonyms: cancer of stomach; gastric cancer; gastric cancers; stomach cancers
Parent terms: is a gastrointestinal system cancer; is a Stomach Neoplasms
Child terms with annotated genes: diffuse gastric cancer (4); cardia cancer (6); stomach carcinoma (121)
